# response to aldosterone (GO:1904044)

Organism: Mus musculus
Source: miEAA, GO Annotations indirect mature

microRNAs (2):
- mmu-miR-223-3p
- mmu-miR-26a-5p
